# PKBgamma

Organism: Homo sapiens
Source: KEA3, NetworKIN library
Content: substrates predicted by NetworKIN

Predicted substrates (140):
ABI1, ACAP1, ADCY6, AKT1, AKT3, ALS2, AR, ARHGEF7, BAD, BCL10, BCL2L1, BLNK, BRAF, BRCA1, CACNG2, CARD11, CASP3, CASP9, CD44, CDK6, CDKN1B, CHEK1, CHUK, CREBBP, CRTC2,
CTNNB1, CTNND1, DNAJC5, EIF4B, EP300, EPS8, ERBB3, ESR1, EZR, FOXG1, FOXO1, FOXO3, FOXO4, GAB2, GNAZ, GPI, GRB10, GSK3A, GYS1, GYS2, HDAC1, HMOX1, IKBKB, ILK, INSR,
IRS1, IRS2, ITPKB, ITSN1, JAK1, KHDRBS1, KMT2A, MAP2, MAP2K4, MAP3K5, MAP3K8, MAPKAP1, MAST1, MAST2, MAST3, MLH1, MSH6, MST1R, MTOR, MYCBP2, MYOG, NEFL, NF1, NFATC2, NFKBIA,
NKX3-1, NOS3, NT5C, OPRD1, OPRM1, PARD3, PDCD4, PDE3A, PDE3B, PDK1, PDPK1, PHKA1, PIK3CB, PIK3CD, PIK3R1, PIK3R5, PIKFYVE, PIP5K1C, PKN2, PLCB3, PLEC, POLDIP3, PPARGC1A, PPP1CB, PPP1CC,
PPP1R12A, PPP1R3A, PPP1R3D, PRKAG2, PRKCD, PRKCI, PRKCZ, PROX1, PRR5L, PTEN, PTK2B, PTPN1, PXN, RAF1, RELA, RGS3, RICTOR, RPS6, RPS6KB1, RPTOR, S1PR1, S1PR3, SETD2, SH2B2, SKP2,
SLC2A4, SOS1, SPRY2, SRC, STK11, STX4, STXBP4, TBC1D1, TBC1D4, TERT, TSC1, TSC2, XIAP, XPO1, ZNF217
